# il1rapl1

Organism: Homo sapiens
Source: Harmonizome dataset GeneRIF Biological Term Annotations
Set type: biological term
Association: gene-biological term associations from literature-supported statements describing functions of genes
Measurement: association by literature curation

interleukin 1 receptor accessory protein-like 1. The protein encoded by this gene is a member of the interleukin 1 receptor family and is similar to the interleukin 1 accessory proteins. It is most closely related to interleukin 1 receptor accessory protein-like 2 (IL1RAPL2). This gene and IL1RAPL2 are located at a region on chromosome X that is associated with X-linked non-syndromic mental retardation. Deletions and mutations in this gene were found in patients with mental retardation. This gene is expressed at a high level in post-natal brain structures involved in the hippocampal memory system, which suggests a specialized role in the physiological processes underlying memory and learning abilities. [provided by RefSeq, Jul 2008] (NCBI Entrez Gene Database, 11141)

Genes (4):
PTPRD ARHGAP22 IL1RAPL1 DMD
